heptachlor
Homo sapiens, DSigDB

Evidence: PubChem bioassay activity

Targets (8):
- ATM (ATM serine/threonine kinase): Potency 39.8107 uM
- CXCL8 (C-X-C motif chemokine ligand 8): Potency 26.6032 uM
- CYP19A1 (cytochrome P450 family 19 subfamily A member 1): Potency 68.5896 uM
- CYP3A4 (cytochrome P450 family 3 subfamily A member 4): Potency 10.0 uM
- GNAI1 (G protein subunit alpha i1)
- NFE2L2 (NFE2 like bZIP transcription factor 2): Ratio Potency (uM) 54.7044 uM; Ratio Potency (uM) 61.1306 uM
- NR1H4 (nuclear receptor subfamily 1 group H member 4)
- RGS12 (regulator of G protein signaling 12)
